PMC4407272-elife06857s002.xlsx-501M BRG1-MITF ComUP-List-Ensembl Gene Id MITF
Homo sapiens, Enrichr library Rummagene transcription factors

Study: PMC4407272
Set type: gene sets mined from supplementary tables of open-access papers
Resource: https://rummagene.com/

Genes (214):
SLC1A5, COL16A1, NR4A2, VGLL3, DYNLRB1, CPA4, FRG2C, JUND, PLPPR2, NUDT4, SLIT2, ZYX, GZMA, RBP1, SERPINE1, PTX3, MARCHF8, CYP1A1, GPR55, GOLGA7B, PDGFA, ACTG2, JUN, TPD52L1, KRTAP19-6,
MTARC1, TNC, PARD3B, SLC1A3, TNFRSF11B, ANKRD1, PDP1, MALT1, ZEB1, SLC35F1, ALCAM, ZDHHC14, GBP3, ZNF486, NR2F1, MKRN3, CD101, CTNNA2, FRG2, TGFBI, GLRB, SAMD12, DUSP8, FAT4, SLITRK6,
ZNF506, ADAM19, TAGLN, PMEPA1, KLF5, DDR1, SNPH, RAG1, PARD6A, IL24, MAL2, ANXA1, FAM222A, CASS4, SOCS2, CDKN2B, TSC22D1, RDH10, PHLDB2, AMOTL2, SPATA17, DDAH1, INA, FURIN, RASL11A,
FAM171B, PTPRZ1, TSPAN12, LURAP1L, COL1A1, ZNF121, TMEM132B, PAQR9, TPRG1L, CNR1, ZNF729, SERPINB2, LRP2, CCN2, NFATC2, HUNK, RNF43, TNFRSF12A, ITGA10, LRRN3, SDC2, ARRDC3, TRIML2, GNG11, HS3ST2,
SNX15, ABHD8, PTGER4, PDGFC, TCHH, BCL9L, RBMS3, TMEM178B, COLEC11, GLI3, SOCS1, PIP5K1C, RETREG1, IRAK2, PKHD1, LRRC63, GBP2, FLRT3, EPB41L4A, AXL, GAD1, CRIM1, CLIP4, SP5, GBP1,
TNFAIP1, KIF26B, NDST3, CRYBG1, LEF1, JAM2, NTN4, MYOM1, CCN1, EDIL3, SLC22A5, ANTXR2, PCDH7, CDK6, SOHLH1, CSRNP3, LMO2, KRT80, TRAF1, ID2, HOXB2, KRTAP19-5, LIF, PAQR5, ID3,
ATP10D, HMGCS2, PTCH1, FRAS1, COL13A1, ZNF606, KRTAP19-1, SPRY4, ZNF722, DACT1, LRRC7, SLC2A8, ID4, RASGRP1, GLIS2, CDK15, TBC1D30, ARTN, ARAP2, FRG2B, HOXB8, NR1H2, FOSL1, ACTN1, AJAP1,
ABCB1, NRP1, SPACA6, CDKN2A, ID1, SMURF2, SAMD5, RIN2, LYZ, ZNF208, BDNF, ZNF107, TMEM158, VEGFC, HYDIN, TMEM47, PHETA1, TINAGL1, KCTD13, S100A4, DDA1, FGF1, SEMA3B, ZCWPW1, ZNF99,
SLC7A8, PRSS23, ZNF91, CAV2, GADD45B, PIK3R2, ZNF679, TEC, DKK1, MAP2, NKD1, PDGFB, KRTAP19-3, ZNF735
